# Congenital aneurysm of ascending aorta

Organism: Homo sapiens
Source: DisGeNET, all sources
Class: Congenital Abnormality

Score 0.3 or more (2):
- MYLK (myosin light chain kinase)
- NOTCH1 (notch receptor 1)

Score 0.1 to 0.3 (6):
FBN1, SMAD3, COL3A1, FOXE3, LOX, SRFBP1

Score below 0.1, mostly text-mined (8):
- ACTA2 (actin alpha 2, smooth muscle)
- MYH11 (myosin heavy chain 11)
- TGFBR2 (transforming growth factor beta receptor 2)
- AAT1 (Aortic aneurysm, familial thoracic 1)
- ACTB (actin beta)
- MMP3 (matrix metallopeptidase 3)
- PPARG (peroxisome proliferator activated receptor gamma)
- EFEMP2 (EGF-like fibulin extracellular matrix protein 2)

UMLS: C0345050
